Gene list: PMC6656767-41598 2019 47189 MOESM1 ESM.xlsx-DOWN-Unnamed 11
Species: Homo sapiens
Database: Enrichr library Rummagene signatures
Study: PMC6656767
Set type: gene sets mined from supplementary tables of open-access papers
Resource: https://rummagene.com/

Labelled down (385):
AARS1 ABCC1 ABCC10 ABHD2 ACAD10 ACIN1 ACTN4 ACTR2 ACVR1B AFF3 AGO2 AHCY AK2 AKAP17A AKAP17BP AKNAD1 ANK3 ANXA6 APEX1 APP ARF3 ARFGEF3 ARHGAP10 ARHGEF12 ARL6IP4
ARPIN ARSG ASAP1 ASPH ATF7IP ATIC ATP13A1 ATXN1 ATXN7 AZIN1 BARD1 BCL2L2 BICD2 CAPRIN1 CBFA2T2 CBS CCDC47 CCNI CCT3 CD99L2 CDCA5 CDK4 CDK8 CDYL2 CECR2
CEP128 CIRBP CLK3 CMTM7 CNN2 CNOT6L CNP COPG1 CPNE8 CPSF6 CPT1A CRKL CSF2RB CSNK1E CTBP1 CTBP2 CWC27 DAZAP1 DCAF8 DCTD DDIT4 DDX17 DDX42 DENND1B DGCR2
DHCR24 DMAC2 DNAJC11 DOCK1 DTNA DUSP22 DYNC1LI2 E2F2 ECHDC3 EEF1A1 EEF1A1P5 EEF2 EIF2S3 EIF2S3B EIF3B EIF3I EIF4A2 EIF4B ENO1 EPB41 EPB41L5 ERBB2 ERGIC1 ESRP1 ETFA
EWSR1 EXTL3 FADS1 FADS2 FARP2 FARSA FBL FBXL17 FBXO25 FBXW4 FGGY FHIP1A FKBP8 FLI1 FLNA FLNB FNDC3B FOCAD G3BP1 GALNT2 GANAB GLG1 GLT1D1 GNB1 GNG5
GNG5B GOLGA3 GOLM1 GPT2 GRAMD1B GRB10 GRHL2 GRHPR GSE1 GTF2IRD2 GTF2IRD2B HDAC5 HIPK2 HMGCS1 HNRNPA2B1 HNRNPC HNRNPCL1 HNRNPCL2 HNRNPCL4 HNRNPH1 HNRNPH3 HNRNPM HSPA4 ICAM1 IDH3B
INCENP ITPK1 JCAD JUN KANK2 KCTD5 KDM4B KDM6A KIAA0319L KLHDC4 KLHL25 KNOP1 KRABD5 KRT5 LAMA3 LIN52 LONP1 LPAR3 LRBA LRIG1 LRP5 LSM14A LYST MAN1A2 MAN1B1
MAPKAP1 MAPKAPK3 MCTP2 ME1 MIB1 MID2 MIMS2 MLLT1 MLLT3 MLLT6 MMP16 MOCOS MORC2 MTA1 MTCL1 MTDH MYCBP2 MYH9 MYO9B N4BP2L2 NAIP NAP1L4 NEK6 NEK9 NES
NFATC3 NFIC NIBAN2 NPHP4 NPRL3 NQO2 NRIP1 NUDC NUP188 P4HB PABPC1L PABPN1 PARN PAX3 PCCA PCSK5 PDAP1 PDCD11 PDIA5 PDIA6 PDK1 PDXK PEX26 PFKP PGD
PHKB PIK3C2B PIK3CD PIP5K1A PITPNA PKD1 PLEC PLEKHA2 PLXDC2 POLR2E POLR3H PPA1 PPP6R2 PRKACB PRKAR1B PRKCE PRKCSH PRKCZ PRKD1 PRKDC PSAP PSMD13 PTPA PTPRS PUM1
PWP2 QSOX1 RAB6A RAB6C RAB6D RACK1 RAD23B RANBP9 RANGAP1 RASSF3 RBM26 RBM39 RCN1 RCSD1 RERE REXO4 RNPS1 ROBO2 RPL13A RPL17 RPL37A RPL37AP8 RPL8 RPLP0 RPLP0P6
RPS11 RPS3 RPS6 RPS6KA1 RPS6KA2 RPS9 RREB1 RSRC1 RXRA SAFB SAMD8 SANBR SCNN1A SDC4 SEC13 SEL1L3 SEPHS1 SERINC5 SETBP1 SHROOM2 SLC22A3 SLC25A25 SLC31A1 SLC35F2 SLC3A2
SLC43A1 SLC45A4 SLC9D1 SLTM SMARCA5 SMG5 SMN1 SMN2 SND1 SNX1 SNX9 SPATS2 SPECC1L SQSTM1 SREBF2 SRSF5 ST13 ST13P4 ST13P5 STK11 STK16 STK40 STRBP STX1A SUSD1
SYNCRIP TANC1 TBCEL TCOF1 TDRD3 THEMIS2 TIMMDC1 TKT TMED2 TMEM135 TMF1 TNK2 TNPO2 TOM1L2 TPM4 TPT1 TPT1P8 TPTEP2-CSNK1E TRA2B TRIM25 TRIP12 TSLIG3A TTC39C TULP4 TXN2
UBAP2 UBE2K UBP1 UBQLN1 UBR5 UCHL1 UMAD1 USP22 USP48 UTRN UXS1 VCP VPS18 VPS33A VPS35L VTI1B WDR37 WDR59 WNK1 WWC2 XPO6 XPO7 YARS1 YEATS2 YPEL2
YWHAG ZBTB16 ZFAND3 ZFR ZMIZ1 ZNF292 ZNF341 ZNF423 ZNF532 ZNF827
